Organism: Macaca mulatta
Source: Gene Ontology annotations
Aspect: biological process
Evidence codes: IEA electronic annotation

Genes annotated directly (3):
- SLC46A1 (solute carrier family 46 member 1): involved in, IEA
- LRP2 (LDL receptor related protein 2): involved in, IEA
- SLC19A1 (solute carrier family 19 member 1): involved in, IEA

GO term: folate import across plasma membrane
The directed movement of folic acid from outside of a cell, across the plasma membrane and into the cytosol.
Identifier: GO:1904447
Synonyms: folate import into cell
Parent terms: is a import across plasma membrane; is a folate transmembrane transport
